# heparan sulfate N-deacetylase activity

Organism: Canis lupus familiaris
Source: Gene Ontology annotations
Aspect: molecular function
Evidence codes: IEA electronic annotation

Catalysis of the reaction: H2O + [heparan sulfate]-N-acetyl-alpha-D-glucosamine = acetate + H+ + [heparan sulfate]-alpha-D-glucosamine.

Genes annotated directly (2):
- NDST2 (N-deacetylase and N-sulfotransferase 2): enables, IEA
- NDST3 (N-deacetylase and N-sulfotransferase 3): enables, IEA

Identifier: GO:0102140
Parent terms: is a deacetylase activity; is a carboxylic ester hydrolase activity
